Organism: Homo sapiens
Source: MSigDB 2026.2.Hs, WikiPathways

Members (119):
AKT1 APAF1 ARHGAP35 ARHGDIA BAD BAX BCL2 BCL2L11 BDNF BMP7 CASP8 CASP9 CDC42 CFL1 CFL2 CHUK CREB1 CRK CTNNB1 CYCS DIAPH1 DOCK7 EEF2 EEF2K EIF4E
EIF4EBP1 FADD FOXO3 FRS2 GAB1 GRB2 GSK3B HRAS IKBKB IKBKG IQGAP3 IRS1 IRS2 JUN KIDINS220 KRAS LEF1 LIMK1 LINGO1 MAP2K1 MAP2K2 MAP2K4 MAP2K5 MAP2K7 MAP3K1
MAP3K3 MAP3K5 MAPK1 MAPK11 MAPK3 MAPK7 MAPK8 MAPKAPK2 MKNK1 MTOR MYC NFKBIA NGFR NPTX2 NRAS NTRK2 PAK1 PARD3 PARD6A PARD6B PDPK1 PIK3CA PIK3CB PIK3CD PIK3CG
PLCG1 PRKCA PRKCB PRKCD PRKCE PRKCG PRKCH PRKCI PRKCZ PTPN11 RAC1 RAF1 RAP1B RAPGEF1 RHOA RND3 ROCK1 ROCK2 RPS6KB1 RPS6KB2 RTN4R SH2B2 SHC1 SMPD1 SORT1
SOS1 STAT3 STMN1 TCF7 TCF7L1 TCF7L2 TIAM1 TIAM2 TP53 TP73 TRADD TRAF6 WASL YWHAB YWHAE YWHAG YWHAH YWHAQ YWHAZ

Set: WP_BDNF_SIGNALING_IN_NEURODEVELOPMENT
BDNF signaling in neurodevelopment
Exact source: WP5541
